Organism: Homo sapiens
Source: Enrichr library DisGeNET
Set type: genes associated with a disease
Resource: https://www.disgenet.org

Genes (10):
- CCL21 (C-C motif chemokine ligand 21)
- CRYGD (crystallin gamma D)
- HLA-DRB1 (major histocompatibility complex, class II, DR beta 1)
- MBL2 (mannose binding lectin 2)
- PADI4 (peptidyl arginine deiminase 4)
- PTPN22 (protein tyrosine phosphatase non-receptor type 22)
- RBM45 (RNA binding motif protein 45)
- TNF (tumor necrosis factor)
- TNFAIP3 (TNF alpha induced protein 3)
- TRAF1 (TNF receptor associated factor 1)

Gene list: Inflammatory polyarthritis
